Organism: Dictyostelium discoideum
Source: Gene Ontology annotations
Aspect: molecular function
Evidence codes: IBA biological aspect of ancestor; IDA direct assay; IEA electronic annotation; IMP mutant phenotype; ISS sequence or structural similarity; TAS traceable author statement

Genes annotated directly (26):
- carC (G-protein-coupled receptor): enables, IDA (has input rapA; part of post-translational protein targeting to membrane, translocation) PMID:21103944
- DDB_G0282055 (C2 domain-containing protein): enables, IDA (has input rasB; has input rasD; has input rasG; has input rasS; has input rapA) PMID:36524124; IBA
- DDB_G0285401 (hypothetical protein): contributes to, IBA | enables, IEA
- xacA (RhoGAP domain-containing protein): enables, IDA (has input rab14; has input racE) PMID:11285226; IDA (has input rac1A; has input UniProtKB:P63000) PMID:9188459; IEA
- rapA: enables, IDA (has input gxcC; has output racG) PMID:23363311
- DDB_G0279649: enables, IDA (has output arfA) PMID:20062541; IEA; IBA
- DDB_G0281111 (hypothetical protein): contributes to, IBA | enables, IEA
- DDB_G0288811 (RabGAP/TBC domain-containing protein): enables, ISS; IBA
- DDB_G0271806 (RapGAP/RanGAP domain-containing protein): enables, IDA (has input rapA) PMID:19284976; IEA; IBA
- xacC (PH domain-containing protein): enables, IBA; IEA
- cnrF (EF-hand domain-containing protein): enables, IDA (has input rab11A) PMID:24335649; IBA
- DDB_G0284065 (RapGAP/RanGAP domain-containing protein): enables, TAS PMID:24513283; IEA; IBA
- DDB_G0281809 (RapGAP/RanGAP domain-containing protein): enables, IDA (has input rasB; has input rasD; has input rasG) PMID:38888895; IEA; IBA
- DDB_G0280955 (RabGAP/TBC domain-containing protein): enables, IDA (has input rab8A) PMID:18636095; IBA
- gacS (RhoGAP domain-containing protein): enables, IBA; IEA
- DDB_G0280527 (RapGAP/RanGAP domain-containing protein): enables, IEA; ISS; IBA
- DDB_G0288977 (IQGAP-related protein): enables, IDA PMID:30622175; IBA
- DDB_G0271288 (NPR2 family protein): contributes to, IBA
- gacW (RhoGAP domain-containing protein): enables, IDA (has input rac1A) PMID:35583107
- DDB_G0269934: enables, IDA (has input racH; has input racG) PMID:32531280
- nfaA: enables, IMP (has input rasG; has input rasB; part of response to cAMP) PMID:18948008; IBA; IEA; ISS PMID:18948008
- rgaA (IQGAP-related protein): enables, IDA (has input rasD) PMID:9056774
- ngap (C2 domain-containing protein): enables, IMP PMID:29109256; IBA
- rapgapB (RapGAP/RanGAP domain-containing protein): enables, IMP (has input rapA) PMID:19126673; IEA; IBA
- DDB_G0284825 (RapGAP/RanGAP domain-containing protein): enables, IDA (has input rasB; has input rasG; has input rasD) PMID:38888895; IEA; IBA
- DDB_G0282575 (RabGAP/TBC domain-containing protein): enables, IDA (has input rab5A) PMID:35379834

Genes annotated directly: enables, IEA (29):
DDB_G0292148 DDB_G0274183 gacA gacK DDB_G0279741 DDB_G0295827 DDB_G0275843 DDB_G0279099 DDB_G0277789 DDB_G0285073 DDB_G0270692 xacB DDB_G0289495 DDB_G0291115 DDB_G0272038 gxcDD DDB_G0275413 Dd5P4 DDB_G0281759 DDB_G0267538 DDB_G0275571 DDB_G0280165 ak1 DDB_G0280143 DDB_G0271844
DDB_G0281627 DDB_G0275401 DDB_G0279937 DDB_G0289577

Genes annotated directly: enables, IBA (65):
- bub2 (RabGAP/TBC domain-containing protein)
- DDB_G0269052 (hypothetical protein)
- DDB_G0269982 (hypothetical protein)
- DDB_G0270856 (GRAM domain-containing protein)
- DDB_G0270858 (hypothetical protein)
- DDB_G0273033 (hypothetical protein)
- DDB_G0274041 (hypothetical protein)
- DDB_G0274211
- DDB_G0275345 (hypothetical protein)
- DDB_G0275421 (hypothetical protein)
- DDB_G0276961 (RabGAP/TBC domain-containing protein)
- DDB_G0277675 (RasGTPase-activating protein)
- DDB_G0277967 (RabGAP/TBC domain-containing protein)
- DDB_G0278181 (RabGAP/TBC domain-containing protein)
- DDB_G0278897 (hypothetical protein)
- DDB_G0279511 (RabGAP/TBC domain-containing protein)
- DDB_G0281137 (RabGAP/TBC domain-containing protein)
- DDB_G0281891 (RabGAP/TBC domain-containing protein)
- DDB_G0282303 (RabGAP/TBC domain-containing protein)
- DDB_G0282583 (hypothetical protein)
- DDB_G0282941
- DDB_G0283285 (RabGAP/TBC domain-containing protein)
- DDB_G0284177
- DDB_G0284995 (RabGAP/TBC domain-containing protein)
- DDB_G0286173 (hypothetical protein)
- DDB_G0286817 (hypothetical protein)
- DDB_G0287379 (RabGAP/TBC domain-containing protein)
- DDB_G0288323 (hypothetical protein)
- DDB_G0288949 (hypothetical protein)
- DDB_G0289033 (growth-arrest-specific protein 2 domain-containing protein)
- DDB_G0289735 (RabGAP/TBC domain-containing protein)
- DDB_G0289909 (hypothetical protein)
- DDB_G0290597 (B-box zinc finger-containing protein)
- DDB_G0292396 (hypothetical protein)
- DDB_G0295717 (RabGAP/TBC domain-containing protein)
- elmoB (engulfment and cell motility ELM family protein)
- elmoF (engulfment and cell motility ELM family protein)
- gacC (RhoGAP domain-containing protein)
- gacD (RhoGAP domain-containing protein)
- gacE (RhoGAP domain-containing protein)
- gacEE (C2 calcium/lipid-binding region-containing protein)
- gacF (RhoGAP domain-containing protein)
- gacFF (F-box-containing protein)
- gacH (RhoGAP domain-containing protein)
- gacI (RhoGAP domain-containing protein)
- gacJ (RhoGAP domain-containing protein)
- gacJJ (RhoGAP domain-containing protein)
- gacL (RhoGAP domain-containing protein)
- gacO (RhoGAP domain-containing protein)
- gacP (RhoGAP domain-containing protein)
- gacQ (RhoGAP domain-containing protein)
- gacR (RhoGAP domain-containing protein)
- gacT (RhoGAP domain-containing protein)
- gacU (RhoGAP domain-containing protein)
- gacV (RhoGAP domain-containing protein)
- gacX (RhoGAP domain-containing protein)
- gacY (RhoGAP domain-containing protein)
- gacZ (MYND-type zinc finger-containing protein)
- gapA (IQGAP-related protein)
- mgp2 (Cdc15/Fes/CIP4 domain-containing protein)
- mgp3 (Cdc15/Fes/CIP4 domain-containing protein)
- mgp4 (Cdc15/Fes/CIP4 domain-containing protein)
- phgA (RabGAP/TBC domain-containing protein)
- sec23 (hypothetical protein)
- tbck (RabGAP/TBC domain-containing protein)

Genes annotated directly: enables, IEA; IBA (15):
- DDB_G0275337 (hypothetical protein)
- DDB_G0275603
- DDB_G0276395
- DDB_G0276549 (RapGAP/RanGAP domain-containing protein)
- DDB_G0278267
- DDB_G0282943 (RapGAP/RanGAP domain-containing protein)
- DDB_G0283055 (RabGAP/TBC domain-containing protein)
- DDB_G0283057 (RapGAP/RanGAP domain-containing protein)
- DDB_G0285563 (hypothetical protein)
- DDB_G0286695
- DDB_G0291510 (RapGAP/RanGAP domain-containing protein)
- DDB_G0292124 (hypothetical protein)
- gacG (RhoGAP domain-containing protein)
- rapgap1 (RapGAP/RanGAP domain-containing protein)
- tbcD (tubulin folding cofactor D)

Shown not to apply (1):
- rgaA : enables, IDA PMID:9739079

GO term: GTPase activator activity
Binds to and increases the activity of a GTPase, an enzyme that catalyzes the hydrolysis of GTP.
Identifier: GO:0005096
Synonyms: GAP activity
Parent terms: is a enzyme activator activity; is a GTPase regulator activity
